positive regulation of anterior head development
Macaca mulatta, Gene Ontology annotations

Any process that activates or increases the frequency, rate or extent of anterior head development.

Identifier: GO:2000744
Parent terms: is a positive regulation of developmental process; is a regulation of anterior head development
Regulates: positively regulates anterior head development
Aspect: biological process
Evidence codes: IEA electronic annotation

Genes annotated directly (2):
- LHX1 (LIM homeobox 1): involved in, IEA
- SSBP3 (single stranded DNA binding protein 3): involved in, IEA
